TG(18:0/22:6(4Z,7Z,10Z,13Z,16Z,19Z)/20:2n6)
Homo sapiens, Harmonizome dataset HMDB Metabolites of Enzymes

Link: http://www.hmdb.ca/metabolites/HMDB45438
Set type: metabolite
Association: protein-metabolite associations by manual literature curation
Measurement: association by literature curation

Genes (34):
- APOA1 (apolipoprotein A1)
- PNPLA3 (patatin like domain 3, 1-acylglycerol-3-phosphate O-acyltransferase)
- PNLIP (pancreatic lipase)
- PLB1 (phospholipase B1)
- CES1 (carboxylesterase 1)
- LIPC (lipase C, hepatic type)
- MOGAT1 (monoacylglycerol O-acyltransferase 1)
- PNLIPRP1 (pancreatic lipase related protein 1)
- MTTP (microsomal triglyceride transfer protein)
- CEL (carboxyl ester lipase)
- APOA5 (apolipoprotein A5)
- LIPF (lipase F, gastric type)
- CD36 (CD36 molecule (CD36 blood group))
- APOB (apolipoprotein B)
- DGAT1 (diacylglycerol O-acyltransferase 1)
- CPT1B (carnitine palmitoyltransferase 1B)
- P4HB (prolyl 4-hydroxylase subunit beta)
- MGLL (monoglyceride lipase)
- LPL (lipoprotein lipase)
- MOGAT3 (monoacylglycerol O-acyltransferase 3)
- APOC3 (apolipoprotein C3)
- LIPA (lipase A, lysosomal acid type)
- PNLIPRP2 (pancreatic lipase related protein 2 (gene/pseudogene))
- APOA4 (apolipoprotein A4)
- MOGAT2 (monoacylglycerol O-acyltransferase 2)
- DGAT2 (diacylglycerol O-acyltransferase 2)
- CPT2 (carnitine palmitoyltransferase 2)
- LIPE (lipase E, hormone sensitive type)
- APOE (apolipoprotein E)
- CPT1A (carnitine palmitoyltransferase 1A)
- CETP (cholesteryl ester transfer protein)
- LIPG (lipase G, endothelial type)
- SLC27A1 (solute carrier family 27 member 1)
- PNPLA4 (patatin like domain 4, phospholipase and triacylglycerol lipase)
